microRNA set: GO0035725 sodium ion transmembrane transport
Species: Rattus norvegicus
Database: miEAA, miRWalk GO mature

microRNAs (1):
rno-miR-1-3p
